# vitamin E binding (GO:0008431)

Organism: Mus musculus
Source: miEAA, GO Annotations indirect mature

microRNAs (1):
- mmu-miR-875-3p
